Cathepsin A (CTSA)
Therapeutic Target Database, clinical trial target

Gene: CTSA
Synonyms: Protective protein for betagalactosidase; Protective protein cathepsin A; PPCA; Lysosomal protective protein 20 kDa chain; Lysosomal protective protein; Carboxypeptidase L; Carboxypeptidase C; CTSA
Class: Peptidase
EC number: EC 3.4.16.5
Function: Protective protein appears to be essential for both the activity of beta-galactosidase and neuraminidase, it associates with these enzymes and exerts a protective function necessary for their stability and activity. This protein is also a carboxypeptidase and can deamidate tachykinins.

Drugs by highest clinical status
Phase 1: SAR164653 (modulator)
Investigative: example 166  (WO2014154727) (inhibitor); PMID22861813C8a (inhibitor)
